Organism: Mus musculus
Source: ChIP-Atlas target genes
Method: ChIP-seq peaks within 1 kb of the transcription start site, averaged over public experiments; at most 1,000 genes are listed

Genes ranked by mean peak score (1000):
Sspn, Rita1, Ddx54, Tcp11l2, Cenpe, Tst, Mpst, Aldh4a1, Oga, Prkdc, Mcm4, Atg101, Ptcd2, Mrps27, Them6, Uqcrh, Lrrc41, Cmc2, Cenpn, Dpp9, Nr6a1, Polr1g, Hyal2, Flcn, Lsg1,
Gipc1, Asah1, Tada3, Sod2, Arpc4, Phrf1, Mrps11, Mrpl46, Cnot6, Taf15, Dgat2, Cdiptos, Cdipt, Uchl3, Pik3r3, Tigd5, Eef1d, Por, Prkci, Calm3, Iqch, Aagab, Rnasek, Pfdn4, Srpk2,
Eed, Lrpprc, Cct5, Atpsckmt, Get3, Gnb2, Oxr1, Dohh, BC005537, Uba1, Mlst8, Dnmt1, Galnt10, Uros, Rpl19, Bzw2, Bccip, Ankmy2, Septin11, Dut, Hap1, Smc3, Frat1, Madd, Spata17,
Gpatch2, Timeless, Rpl22, Wasf2, Ptcd3, Polr1a, Srek1ip1, Cwc27, Rab28, Eif3b, Fam53c, Noct, Tbc1d17, Akt1s1, Cfap77, Map7d1, Fus, Paxip1, Fam227a, Cby1, Gripap1, Brat1, Timm17b, Pqbp1, Pknox1,
Slbp, Selenow, Fanci, Hexim1, Atrnl1, Cspp1, Cops5, Atg16l2, Tmem198b, Dnajc14, Nol8, Cenpp, Atg12, Ap3s1, Diaph1, Git2, Ankrd13a, Psip1, Hdac2, Raly, Slc35e2, Dlst, Tmem260, Mia2, Uqcrq,
Mgrn1, Cd164, Prdm10, Frmd6, Nmral1, Fos, Fbxo33, Inava, Akirin1, Mat2a, Mtmr14, Pip5k1c, Ptov1, Abhd16a, Mblac1, Utp18, Sigmar1, Mbtd1, Hdac1, Myl12a, Polg, Atp6v0c, Per2, Frat2, Dbp,
Dedd2, Ptdss1, Mterf3, Tspan4, Polr2l, Wasl, Ppt2, Akt2, Pip4k2b, Ndufb1, Cpsf2, Polr2a, Atp8a1, Ccdc85c, Rmnd5a, Rhbdd3, Ewsr1, Siah1b, Cdt1, Chmp3, Psrc1, Sri, Ube2a, Pex39, Map7,
Pafah1b3, Bbs9, Zscan10, Zfp13, Mocs3, Dpm1, Fchsd2, Cln8, Ift27, Myl12b, Btbd8, Oasl1, Dhrs3, Atf7, Ndst2, Ss18, Gpr108, Ube2b, Rpn2, Mroh8, Ttll7, Srxn1, Cul2, Gnas, Zfp27,
Selenoh, Kctd2, Atp5pd, Steep1, Phka2, Syne1, Plxna3, Ptprf, Ppm1l, Tomm70a, Raver1, Ppfia3, Trim32, Tcf12, Syn1, Wrap53, Trp53, Bzw1, Tnrc6b, Fuz, Ypel4, Zdhhc5, Ss18l1, Psma7, Meis1,
Tcp11x2, Mlec, Kcnab2, Tjp2, Pidd1, Ankk1, Snw1, Fkbp3, Pltp, Akr1b10, Zfand3, Fam43a, Tex13b, Mvb12b, Mdm2, Lyrm1, Dcun1d3, Kdelr1, Wasf1, Cdc40, Dcps, Nphp4, Pabpc1, Arl2, Syvn1,
Smc1a, Ribc1, Smyd3, Yipf2, Timm29, Zfp1007, Il4i1, Dap3, Hyi, Pard6a, Acd, Prpf40a, Arl6ip6, Inka1, Zfp456, Orm1, Ibtk, Gng3, Bscl2, Ift140, Cramp1, Gbp4, H2bc21, H2ac21, H2ac20,
Inpp5b, Zfp513, Glipr1, Zfp219, Fam20b, Nqo1, Tacc1, Psmd3, Fimp1, Slc38a2, Dot1l, Dyrk3, Prdx2, Cdca7l, H3c6, Gbp9, Mbd6, Gtf2a1, Tmem198, Chpf, Slc25a25, Lims1, Cbx4, H3c13, H2bc18,
Psapl1, Arhgef9, Ndufaf1, Pmvk, Fbxw7, Phf5a, Aco2, Rprd2, Epc1, Rtn3, Rbbp6, Bbc3, Znfx1, H3c15, H3c14, Supt4a, Phf12, Ablim1, Cdk16, Art3, Rnf187, Lancl2, Erdr1x, Txnip, Gabarapl1,
Asmt, H3c7, H4c3, Cpeb3, Hlcs, Smarcal1, Mettl26, Dhx33, Prkcsh, Odad3, Timm21, Fbxo15, H4c14, Exd2, Fnbp4, Ppp1r10, H4c11, Gatad1, Clcn4, Tmem129, Tacc3, Neurl4, 2810408A11Rik, Stx18, Arhgap11a,
Mtmr4, Ssrp1, Prrg4, Ppp1r8, Gtse1, Ube2l3, H3f3a, Wdr24, Bckdk, Prkag2, H2bc6, H1f4, Dpf2, Rgl2, Traf7, Trmt10a, Mttp, H1f3, H4f16, Pabpc4, Septin2, Hdlbp, Bcl6, Ncapd2, Mrpl51,
Ccng1, Tex14, Zbtb8os, Rbbp4, Cdkn1a, Ndufs7, Ube2j2, Zfp580, Luc7l2, Lrp6, Tcte3, Dynlt2a2, Ermardl1, Dynlt2a3, Atp5mc1, Zfp560, Mtf2, Gja1, Rufy1, Mnt, Asph, Cd80, Yme1l1, Pimreg, Mastl,
Ap1g1, Ermard, Slc9a1, Trmo, Gabpb2, Mrps31, Zc3h7b, Tbcb, Polr2i, Dhrs7b, Zfp706, Vps4b, Med23, Elk1, Mrpl58, Mrpl39, Zscan25, Mrpl44, Rab40c, Fosl2, Cenpu, Tmem242, Gtf3c6, 1810009A15Rik, Zfp335,
Rdm1, Ino80b, Ube2v2, Plb1, Klhl20, Tmem41b, Sp1, Ddx56, H2bc24, H2bc23, H2ac24, H2ac23, Taf6, Cnpy4, Syne3, Sar1b, Vps45, Med24, Pygo2, Bag6, Usp11, H1f2, Gtf3a, Cryl1, Prrg2,
Nosip, Cdc14b, Apobec1, Ermardl2, Fosl1, Wdr62, Wbp11, Slc3a2, BC049715, Mrps18b, Drg2, Acp2, Vdr, H2bc9, Exosc4, Dhodh, Rps23, Tars2, Selenop, Smg8, Brd10, Cst7, Btaf1, H2ac19, H2ac18,
Anp32e, Fbxl15, Nme1, Setd2, Wbp1l, Cfap221, Mrpl45, Mrps34, Eme2, Sec22b, Agpat4, Mnat1, Jarid2, Eif4a1, Dync2i2, Ufsp2, Mat2b, Cfap96, Kidins220, Eapp, Tut1, Shc1, Cks1b, Taco1, Rptor,
Isy1, H2ax, Dmap1, Zfp512, Rpl41, Lyrm7, Thyn1, Cradd, Acad8, Fbxl14, Grcc10, Dhps, Dhcr7, Zpbp, Polr3e, Trp53rkb, Ipo8, Gbp8, U2af1l4, Rps9, Psenen, Gpr19, Vamp1, Rnf123, Mst1,
Coa3, Cntd1, Akna, Ikbkg, G6pdx, Nup54, Antkmt, Nxt2, Hexim2, H4c6, E2f2, Rad54l2, Ndufs8, H3f3b, Cstpp1, Zc3hc1, Dynlt1b, Icam4, Fam110a, Marchf5, Gm13290, Gm13289, Gm13285, Tma16, H1f5,
Ddx42, Ccdc47, Zfp59, Uqcc3, Dynlt1a, Cd151, Prkx, Unc119, Ubald1, Mrpl30, Mitd1, Dhx8, Mrpl1, H2bc4, H2ac6, Eef1ece2, Eef1akmt4, Alg3, Setdb1, Cdk5rap3, Ubtf, Rab11b, Ensa, Ddx17, H2bc22,
H2ac22, Seh1l, Dynlt1f, Dynlt1c, Serbp1, Rab11fip3, Yju2, Nit2, Krcc1, Mrps21, Tti2, Rpl7l1, Lcor, H4c17, Ogfod2, Marf1, D2hgdh, Selenot, Tubb5, H2bc12, H2ac12, Mospd3, H3c10, Vps25, Trub2,
Lrp10, Trappc2b, Zbtb37, Tmem101, Raf1, Snf8, Tlk1, Snrnp27, Orm3, Lrrc59, Ddx5, D16Ertd472e, Cep95, Atf4, Pnn, Ddx39b, Tatdn3, Nsl1, Fam149b, Ecd, Zfp207, Mynn, Taf5, Pnpla6, Atad2,
Slx4ip, Slc25a39, Mkks, Hook2, H3c3, Ermp1, Usp36, Prpsap2, Dguok, Usp5, Cdca3, Zfp317, Scfd1, Alkbh8, Jpt1, Atf1, Vps51, Ubb, Med13, Fignl1, Uba7, Usp48, Tcp11, Prr14, Ppp2r5c,
Ascc1, Anapc16, Ubap2l, H4c18, Ap3s2, Ltap1, Rpap1, Prorsd1, Mrpl3, 1110004F10Rik, Psmf1, Cnot4, Zcwpw1, Rfx5, Ndrg1, Mepce, Rnaseh2b, Cdk2ap1, Atp5mc2, Tmem94, Zmpste24, Prcc, Parl, Nfkbil1, Mrps18c,
Helq, Churc1, Birc2, Atp6v1g2, Wdr13, Sfi1, Zfp869, Pmf1, Pdik1l, Nudt13, H4c4, Bcl2l12, Rpl10, H2ac25, Ccdc174, Smim30, Tefm, Snx4, Pigm, Dock2, Aff1, Smarca4, Pcdhgc4, Adnp, Rplp1,
Ash2l, Srp68, P4hb, Mettl16, Kmt2d, Klhdc4, Odad4, Naa50, Atp6v1a, Wdr36, Map2k5, Tob2, Stk40, Gbp3, Atg16l1, Pnkp, Rab13, Mettl22, Xtbd1, Bcl7b, Thg1l, Ndufc2, H4c12, Edem2, Atp2b4,
Scn4b, Pogz, Gtf2b, Ehmt1, Cops4, Zfp26, Rpl3, Ppia, Dact3, Ankrd40, Tmem167b, Prmt5, Nsmce1, Gemin2, Fancd2, Emc3, Tia1, Pus10, Sec23a, Ppan, Npc1, Ier5, Atp6v0a2, Urgcp, Usp30,
Nol10, Upf1, Nfu1, Mcm5, Jtb, Fbl, Dapp1, Cnot1, Ccz1, Sil1, Sgk1, Pemt, H2bc1, H2ac1, Chd8, Atp6v0a1, Ybey, Tomm40l, Nr1h2, Mcm3ap, Mbd3, Apoa2, Zfp696, Srebf1, Arsg,
9130401M01Rik, Gm13288, Slc39a3, Ints10, Actr2, Srp72, Ilf2, Dffb, Chchd2, Cep104, Canx, Rbbp5, Fbxo47, Spg7, Spag7, Rusc2, Fdps, Utp3, Slc25a45, Dipk1a, Chd9, Brf2, Atxn3, Tle4, Taf12,
Metap1, Galk1, Zbtb6, Urm1, Pigl, Ncor1, Gtf2h2, Dpagt1, Cops3, Ccdc181, Uckl1, Shmt2, Endod1, Zfp169, Rpl6, Rnf111, Gosr1, 2310033P09Rik, Tmem222, Stt3a, Psmd7, Ppp1cb, Nsun5, Ddx23, Xrcc5,
Sp2, Ncbp3, Mppe1, Ino80c, Eif4e, Tmem11, Slc35a5, Nabp2, Hlx, Atg3, Zkscan3, Snx9, Mtor, Casc3, Appbp2, Sf3b4, Nubp1, Lamtor3, Supt20, Slc16a13, Mdc1, Ubl3, Ppp3r1, Ppil3, Nif3l1,
H3c2, Cr1l, Zfp143, Trip4, Rbm43, Pfn1, Emsy, Elp5, Ctdnep1, Ube2m, Tspan31, Rps28, Rbm8a, Ranbp2, Nuf2, Ndufa7, Hjurp, Gtf3c3, Emc4, Edc4, Dcaf10, Csnk1g1, Bdnf, A730008H23Rik, Zswim7,
Ttc19, Spag9, Gpatch8, Creb1, Bdh2, Zc3h10, Ints4, Zzef1, Nudt15, Fibp, Dis3l, Cyb5d2, Nsfl1c, Itpr1, Hcls1, Zfp87, Zfp729a, Vta1, Pafah2, Mrpl20, H2bc15, H2ac15, Commd2, Acp6, Vegfa,
Psme3, Prepl, Mettl9, Camkmt, Top3b, Rps26, Pwp2, Hmgb1, Fam161a, Emd, Dph7, Uspl1, Gtf2h3, Eif2b1, Cep295, Birc3, Rrp15, Pold2, Nudt1, Mtmr9, Mrm2, Haus4, Dcaf11, T2, H2bc13,
H2ac13, Calr, Actr8, 2310057M21Rik, Uqcrb, Ubxn7, Slc17a5, Pdcl, Ramacl, Get1, Eps15, Ccar2, Agk, Wdr41, Rabggtb, Mtf1, Mrpl21, Ighmbp2, Smarcd2, Opa1, Ess2, Dpy19l4, Slc7a1, Rps29, Dnlz,
Bnip1, Zc3h6, Utp6, Samd9l, Runx1, Rfesd, Nsun4, Glo1, Gabarap, Nlk, Mcph1, Gk5, Zfp738, Ubqln4, Tjap1, Tbrg4, Pfdn5, Nkap, Mplkip, Map2k2, Lamtor2, Ints2, H2bc8, H2ac8, Aftph,
Cdc50a, Sart1, Prpf3, Plek, Eif3f, Kdm5d, Gm13287, Gm13275, Dus1l, Znhit2, Ufc1, Rad50, Ecpas, Dusp12, Ddx47, 2810021J22Rik, Wdr1, Ly96, Lars2, Cdkl4, Cd70, Zfp524, Sec24c, Rrm1, Rps27l

Factor: Chd1 (chromodomain helicase DNA binding protein 1)
